Human rhinovirus A34 2A
Homo sapiens, Enrichr library Virus-Host PPI P-HIPSTer 2020

Set type: human proteins that interact, or are predicted to interact, with a virus or viral protein
Resource: http://phipster.org/

Genes (12):
ARHGEF4, GRB2, SFN, SRC, STAT1, STAT3, YWHAB, YWHAE, YWHAG, YWHAH, YWHAQ, YWHAZ
